microtubule end
Sus scrofa, Gene Ontology annotations

Any end of a microtubule. Microtubule ends differ in that the so-called microtubule plus-end is the one that preferentially grows by polymerization, with respect to the minus-end.

Identifier: GO:1990752
Parent terms: is a cellular anatomical structure; part of microtubule
Child terms with annotated genes: microtubule plus-end (22); microtubule minus-end (4); mitotic spindle astral microtubule end (2)
Aspect: cellular component
Evidence codes: IEA electronic annotation

Genes annotated directly (2):
- CAMSAP2 (calmodulin regulated spectrin associated protein family member 2): located in, IEA
- KIF18B (kinesin family member 18B): located in, IEA

Further genes annotated to more specific terms (24):
NCKAP5, CLIP2, CDK5RAP2, SLAIN1, CLIP1, KNSTRN, MISP, MAPRE3, ASPM, MAPRE1, CLIP3, NUMA1, NCKAP5L, GAS2L2, SPAG5, SLAIN2, CLIP4, TBCB, GAS2L1, DCTN1, ABRAXAS2, CKAP5, KIF2C, MAPRE2
